MARVELD1 (Homo sapiens): relations recorded in curated interaction databases

MARVELD1 interacts with LMNA (BioGRID) [PMID 24623722]; TOP3B (BioGRID) [PMID 35748872].